Set: Hypothyroidism
Species: Homo sapiens
Database: Enrichr library PhenGenI Association 2021
Set type: genes mapped to variants associated with a trait
Resource: https://www.ncbi.nlm.nih.gov/gap/phegeni

Genes (50):
- LINC00327 (long independently transcribed non-coding RNA 327)
- MUC22 (mucin 22)
- SASH1 (SAM and SH3 domain containing 1)
- ZNF804B (zinc finger protein 804B)
- RPS26 (ribosomal protein S26)
- CDCA4P1 (cell division cycle associated 4 pseudogene 1)
- IGFBP5 (insulin like growth factor binding protein 5)
- GOT1 (glutamic-oxaloacetic transaminase 1)
- ATP5MGP4 (ATP synthase membrane subunit g pseudogene 4)
- PHTF1 (putative homeodomain transcription factor 1)
- RPS3AP9 (RPS3A pseudogene 9)
- PDE10A (phosphodiesterase 10A)
- INSR (insulin receptor)
- PDE8B (phosphodiesterase 8B)
- SPATA13 (spermatogenesis associated 13)
- PTPN22 (protein tyrosine phosphatase non-receptor type 22)
- MTCO3P1 (MT-CO3 pseudogene 1)
- ATXN2 (ataxin 2)
- CTLA4 (cytotoxic T-lymphocyte associated protein 4)
- HCG22 (HLA complex group 22)
- DCLK2 (doublecortin like kinase 2)
- C1QTNF6 (C1q and TNF related 6)
- NKX2-3 (NK2 homeobox 3)
- VEGFA (vascular endothelial growth factor A)
- SLC4A1APP2 (solute carrier family 4 member 1 adaptor protein pseudogene 2)
- VAV3 (vav guanine nucleotide exchange factor 3)
- CDH13 (cadherin 13)
- KRT18P13 (keratin 18 pseudogene 13)
- LINC01387 (long independently transcribed non-coding RNA 1387)
- ERBB3 (erb-b2 receptor tyrosine kinase 3)
- ASIC2 (acid sensing ion channel subunit 2)
- BACH2 (BACH transcriptional regulator 2)
- HLA-DQB1 (major histocompatibility complex, class II, DQ beta 1)
- ZNF365 (zinc finger protein 365)
- LINC01512 (long independently transcribed non-coding RNA 1512)
- KRT18P3 (keratin 18 pseudogene 3)
- FOXA2 (forkhead box A2)
- ZBTB10 (zinc finger and BTB domain containing 10)
- RTKN2 (rhotekin 2)
- MTF1 (metal regulatory transcription factor 1)
- SAMD5 (sterile alpha motif domain containing 5)
- SH2B3 (SH2B adaptor protein 3)
- HLA-DQA1 (major histocompatibility complex, class II, DQ alpha 1)
- TRH-GTG1-9 (tRNA-His (anticodon GTG) 1-9)
- RPL31P14 (ribosomal protein L31 pseudogene 14)
- FOXE1 (forkhead box E1)
- TG (thyroglobulin)
- MICOS10 (mitochondrial contact site and cristae organizing system subunit 10)
- CAPZB (capping actin protein of muscle Z-line subunit beta)
- NRG1 (neuregulin 1)
